IgG immunoglobulin complex
Macaca mulatta, Gene Ontology annotations

A protein complex composed of two identical immunoglobulin heavy chains of an IgG isotype and two identical immunoglobulin light chains, held together by disulfide bonds. An IgG immunoglobulin complex may be embedded in the plasma membrane or present in the extracellular space, in mucosal areas or other tissues, or circulating in the blood or lymph.

Identifier: GO:0071735
Parent terms: is a immunoglobulin complex
Aspect: cellular component
Evidence codes: IBA biological aspect of ancestor

Genes annotated directly (3):
- IGLL1 (immunoglobulin lambda like polypeptide 1): part of, IBA
- F7GMK4: part of, IBA
- F6QQP0: part of, IBA
